# MYB65 binding targets

Organism: Arabidopsis thaliana
Source: Plant Cistrome DAP-seq (O'Malley et al. 2016)
Assay: DAP-seq on native, methylated leaf genomic DNA
Peaks: 2899
Target rule: peak summit from 1,000 bp upstream to 200 bp downstream of the gene start

Genes with a peak near their start (987):
AT3G59740, AT1G76010, AT1G54920, AT1G65570, AT5G59970, scpl29, REV3, NTL8, IPT9, RPS28, AT3G45580, AT5G07710, AT3G12410, AT1G78030, AT1G62190, AT1G30590, DGK4, AT4G14272, ATCSLB05, DEG9, IRX15-L, AT5G48420, MIPS1, RLP50, AT5G11820,
AT2G11522, AT5G43190, AT5G40500, AT3G12540, AT3G26990, GL2, AT4G01930, AT3G24230, AT1G19690, AT3G15290, MAPKKK14, AT5G05985, scpl37, AT5G37460, AT1G07190, AT1G07476, NRPA2, Cand7, CCB3, AT2G30930, BT2, AT1G77620, CYP72A8, AT5G48560, MAP1B,
EXPB2, AT4G01910, FUT12, EXO70H3, AT5G07980, AT4G03370, AT1G04490, FKBP13, AT2G32880, PERK7, AT1G16320, AT5G38610, AT4G19865, PPa5, AT3G60490, DUF9, AT3G16851, AT3G24850, ETC1, COX10, PREP2, AT3G27770, AT1G50720, AT1G26940, LTP6,
AT1G08170, AT5G57700, AT2G18320, PHOS32, PCR11, AT1G10090, AT1G32020, AT4G33870, FRS9, EMB2753, AT1G72420, VHA-A1, AT5G14730, AT1G48460, GAF1, AT4G01810, AT3G27400, PFK3, CRK31, RKD2, AT1G58245, AT2G29340, EXP3, HSK, AT5G04160,
ATOBGM, AT4G28815, AT1G53550, TYRDC, CIPK13, TTN5, BR6OX2, AT5G40250, AT1G42480, AT1G03070, AT1G34418, ORA47, AOX1A, AT5G40275, AT2G36980, SIP4, HSFA9, AT2G19680, LPA66, AT3G59470, AT1G03935, UVR3, AT3G27570, AT1G52315, AT3G22600,
CYP81K2, AT5G04170, AT2G43440, AT2G33255, CYP38, HMGB1, EDL2, AT5G56075, AT2G45685, AT2G17030, AT5G65820, HA3, AT3G22421, PHT1;8, AT1G26100, AT5G46310, AT3G13950, AT1G35510, AT1G18530, AT1G11900, AT5G64790, WEB1, AT4G01915, AT1G74929, ETG1,
AT1G54240, AT3G05390, AT2G13422, AT4G19980, KRP2, AT1G60070, AT2G17695, AT3G16760, AT1G26500, AT1G06790, LPA3, AT1G20823, ORG4, CPC, LYK5, GT-1, AT4G19420, MDP40, AT5G52670, AT1G18980, ABIL2, AT1G30720, GLX1, AT4G22635, AT3G60580,
SCAMP4, AT2G10970, CER9, AT3G58320, AT4G35510, AT4G09040, AT4G39672, TRM17, AT2G43261, AT3G17626, AT2G01330, AT5G37690, ABCG30, AT1G33870, AT5G57750, ty2, AT1G32730, AT3G16750, AT1G73090, AT4G29400, SK13, SDG29, AT3G16300, HSL2, AT5G12050,
AT2G46600, AT3G26730, AT5G49840, MYB49, AT3G14580, AT5G09960, HEN4, AT3G44450, CIPK18, AT3G45220, AT3G15860, AT1G66480, AT4G23820, AT5G40640, FIP2, AT2G43090, AT3G61827, AT5G37870, AT1G21722, AT1G70220, PH1, AT2G43260, AT2G25270, AT2G31730, AT2G42990,
AKR2, WIP2, AT5G07170, AT3G14067, PMT1, AT5G60310, AT5G06755, TTG2, AT5G35695, GRF4, MMZ2, AT3G51440, AT4G22560, OPT8, AT3G61540, RABC2A, AT5G66710, ORC4, ATL43, RBL10, AT1G34575, SERAT1;1, AT2G43235, AT2G19220, AT1G45231,
GLX2-1, HAG2, AT3G15830, AT4G26542, MAF3, LSH2, PMP22, AT5G23903, AT5G16360, AT5G54970, AT1G51210, AT4G22250, CBL1, AT1G30290, AT1G80640, AT4G13710, AT4G19970, ERF71, ZFHD1, MIR846, LCR10, AT5G56570, BAT5, AT3G11890, AT3G28310,
AT2G25280, AT1G64255, AT4G16765, AT4G05590, AT5G26100, ZAC, AT1G55040, AT5G35690, AT1G70640, AT4G14810, PyrD, AT5G64780, AT1G76980, AT1G45248, AT2G38890, CRR41, AT3G13228, QUA3, LPPbeta, YLS2, IGPD, AT3G61829, AT3G42148, YSL5, AT5G45730,
AT5G22050, AT2G04220, GSTU3, AT4G04200, AT4G26790, AT3G61389, CSY5, AT5G51840, AT1G06980, AT5G44572, AT1G77250, AT4G05230, AT4G12130, AT5G17850, AT3G21490, AT1G66460, AT5G65650, AGL94, AT4G23870, AOS, IQD3, AT3G49610, GXM3, AT2G20562, AT2G12461,
AT4G23390, MIOX2, AT1G06148, AT1G72820, PLDBETA2, AT4G23580, AT4G17245, AT2G31810, AT1G04230, PUX4, COX6B, AT5G54130, AT2G32885, MIR413, PP2-A12, AT1G29430, ACR7, AT4G08210, RPL21C, RA-5, ANNAT8, CSY1, AT2G47530, AT3G11160, ROP1,
PGL5, SEN1, MIR157c, AT2G46375, KCS18, AT2G41670, AT1G15120, AT1G68526, CYP96A12, AT5G64670, AT1G14260, SNRK2.10, CYC1BAT, AT3G61390, SIS, AT3G48515, AT1G22885, HDA7, AT5G50360, PLP4, AT2G45620, AT3G60150, BSK3, AT4G09649, AT3G61670,
AT5G10340, APD1, AT3G27540, AT5G45760, AT2G44735, ARF18, AT3G62220, XBAT34, TRP1, HA4, AT1G29060, HB17, MIR774a, AT1G63070, AT1G04425, AT5G63145, FUS9, BGAL11, AT3G28220, AT1G04850, CSK, PCAP1, AT5G53100, AT3G52285, AT1G67570,
AT4G14805, AT5G54062, AT1G11160, SPL12, NIP5;1, AT2G03821, AT5G60335, AT1G66820, AT1G78930, CYP79B2, RHC2A, AHG11, PRS3, AT3G11100, AT5G65300, AT4G13220, ELC, LYM3, AT4G36050, AT2G04810, LHCB4.2, AT4G31895, VGDH2, TTL, AT4G25635,
AT1G57613, DRP5A, CYP5, CLUB, UMAMIT1, AT3G18362, AT2G37610, HVA22G, emb2458, AT3G24600, VFB1, AT1G11200, AT1G55770, AT2G35208, AT1G70209, SUC9, AT5G39200, AT5G63150, BFN1, TED7, CRK32, RALFL4, AT2G01023, AT3G62710, AT3G13226,
AT2G37870, PM-ANT, AT5G19270, CDT1B, TT12, WRKY36, AT5G48710, AT1G20150, AT3G02640, EDS1, TIP5;1, PAP24, AT2G14460, AT5G54067, AGL31, AT1G74240, AT5G05800, AT5G63180, AT2G28625, HPT1, AT4G34140, AT2G15630, AT5G41580, AT2G14710, AT3G44850,
AT5G41110, AT5G01075, APK4, PSF2, MIR859, AT4G16840, IREG3, AT2G39650, AT2G07687, SOM, MCCA, CRK3, AT3G11450, AT2G30150, AT4G37210, AT5G04690, MMD1, ET2, PHYLLO, AT5G49540, AT1G74060, AT5G26700, AT3G01430, AT5G16090, AT3G41979,
MYB52, RPA, AT3G11320, AT3G15604, GSA1, AT1G23710, AT5G67510, TRX-M4, AT3G14431, AT2G28870, PEX14, PMI15, XT1, AT2G43110, AT2G31800, AT4G15840, AT3G61260, AT2G14846, LUP5, GLIP2, AT5G02021, AT3G51660, AT1G49180, AT1G79010, AT3G15280,
PIPK10, AT5G06750, MYB110, AT5G63270, AT2G36724, F3H, G4, AT3G60780, AT5G15870, AT1G22651, AT1G47497, AT3G49640, AT2G43890, AT2G07981, AT2G23160, PRP4, ING1, AT5G24080, AT5G34829, SAB, AT4G02655, AT3G61826, FUT6, AT1G04290, AT2G22520,
TBL2, AT1G76910, AT4G17240, CAT6, AT4G37880, AT1G63870, AT5G64541, AT5G64600, AT1G67340, CHX9, AT2G18310, PPCK2, ORP1A, AT3G57850, AT3G62190, AT5G25840, RNS1, AT3G50651, AL2, AT2G42390, ESP, AT3G58250, AT1G01250, PHS1, CASP5,
AT5G63480, AT4G16470, AT3G53890, AT3G23750, AT4G38940, AT5G37280, AT3G60340, AT1G19660, LQY1, AT3G24068, SDG35, SUVH1, PP2CA, AT5G40960, AT4G08460, AT5G63280, AT5G51740, AT1G42680, CPL3, AT5G17795, WOX13, AT5G01470, AT4G19250, AT4G24440, AT4G01935,
RIP2, APG5, AT3G24460, SHM1, AT2G37600, CAB1, AT1G66810, AT4G16630, AT4G03480, AT2G36480, ENODL14, AT3G18360, HAM2, AT4G22235, AT1G28815, AT4G14600, AT2G24460, AT4G31985, AT4G20350, UMAMIT40, AT1G62333, AT3G42150, DGK7, AT1G13780, AT3G59923,
AT4G15830, EMB2024, AT1G25460, scpl39, NCLPP7, AT5G66650, AT1G53633, AT3G05400, EXO84B, TAP46, AT3G02645, AT2G01250, AT4G29035, AGO1, KRP6, SERPIN1, AT5G51180, AT5G37290, AT4G13790, PIP1;5, AT5G20670, AT5G01130, AT1G62780, MCM9, BASS2,
AT4G12790, PAO1, AT1G57610, AT3G14430, AT5G55220, AT3G43520, TPX2, TET14, AT1G68200, AT2G14760, AT2G37070, AT1G52630, AT3G27340, AT4G35610, EMB1241, PSAL, AT3G02860, AT5G42655, AT1G51310, AT3G13674, AT3G54910, LHY, UGD1, NGA3, CPL5,
MYB70, AT1G80630, AT2G03130, AT3G44700, AT4G05240, AT1G25400, AT1G75510, AT1G53935, AT4G29033, AT4G05220, AT3G24070, CPN20, AT4G22820, AT5G28040, AT3G04150, AT5G56410, AT5G66790, LECRKA4.1, AT5G16960, SYP131, AT1G10610, AT2G41830, AT2G14870, AT1G77405, ASG2,
AT4G09880, AT1G63080, AT1G72660, MPK11, AT1G48450, PMT2, PG2, ERL1, AT2G31018, AT5G48110, HEME1, UGD2, AT3G17080, AT5G24460, AT2G18876, ERF11, AT2G01021, AT2G20250, AT5G23900, RALFL27, CLE43, CYP721A1, AT3G53360, FRA1, TET9,
SAHH2, AT1G50750, AT2G44530, GRF12, UF3GT, SHA, AT4G04630, AT2G05160, AT2G39725, MCA2, AT1G04171, CYCB1;4, AT4G04480, AT1G13350, AT1G21930, NF-YC8, Mfl1, SUB1, AT5G64540, DYT1, AT5G23390, AT5G61040, AO4, ECT4, ICK1,
AT4G23840, AT2G05812, AT5G11620, AT1G26490, ATG8B, AT5G02615, ROPGEF13, AT4G13130, UGT73B1, SCAR4, SEC10, CYCD1;1, RBP47C', STH, CCB4, AT1G03370, RTFL22, AT3G60320, HKL1, AT2G37585, AT2G23945, AT5G40190, AT5G15880, AT4G26670, AT5G47400,
TLP8, AT3G51230, BPS1, AT3G10250, UGE3, SUB, GC6, ABCI13, AT5G17847, ILA, AT3G48275, AT2G01020, HMGB5, AT1G22610, AT1G09510, AT5G28500, AT5G25080, AT1G13550, AT1G58248, AT4G17100, AT1G55090, AT1G73655, AT1G10490, AT2G43590, AT5G52540,
AT3G43590, AT4G14815, AT3G58830, PPD1, AT4G39810, AT2G27389, AT5G25430, ABCB25, ELF6, AR192, AT3G18250, AT1G74630, MYB73, AT4G05460, KAPP, AT1G44990, ABCG6, AT2G42900, AT2G14860, AT4G29690, AT5G04238, AT5G26690, AT2G18940, GSTF3, AT3G04990,
AT5G45360, PMM, NOXY2, ROPGEF1, ATL5, AT1G16020, AT4G22265, AT1G73050, DAF1, AT3G60770, AT1G01450, NS2, AT1G62680, RMA1, AT4G14190, AT3G57890, AT2G45780, PETE1, AT1G21950, DCI1, AT1G16100, AT4G34090, AT3G13190, AT1G73602, DNMT2,
ZPR1, AT1G32810, AT2G08986, AT2G20330, FXG1, AT4G20250, AT3G22620, PFA-DSP1, RKD1, AT5G37210, SCL8, XTH18, AT3G26950, AT2G34186, CPK2, CAM3, AT1G16080, AT1G04140, AT1G04330, AT4G38932, VPS35A, AT5G27970, AT4G28020, SNOR105, AT2G10950,
AT2G05755, AT2G46915, HBP5, MBP1, AT1G75600, emb1644, AT1G61255, UBQ10, pde191, AT5G13100, AT2G16870, AT5G11090, AT1G04680, AT1G77280, SWEET1, AT1G54215, AT3G50840, AT3G32036, SDG2, DAN1, AT5G25820, RLM1, PYR4, AT5G28910, AT4G28670,
TET17, AT1G77770, AT4G14100, CIP8, KCS15, GPAT7, AT5G40970, AT5G11600, AT2G05910, AT5G38160, AT2G34190, AT1G75550, PGR5, AT3G09200, COR15B, YSL6, INT4, BXL2, AT3G15930, AT4G01290, ABCG32, AT2G05752, NRPB7, LSH7, AT5G08300,
AT3G18190, AT1G07473, AT4G00130, AT3G62180, AT3G62850, AT1G21928, AT1G19310, AT4G38930, NF-YC7, CRK34, CK1, AT2G17020, AT2G04800, AT2G35130, AT1G49280, IDL1, CPK31, AT4G23500, AT2G35345, HCF164, MAC5C, bHLH11, PRXCB, ATCS, AT4G32050,
RALFL6, AT2G02061, AT5G24620, AT2G21430, AT1G74460, AT5G37920, AT1G54530, AT5G50830, TUB8, AT1G32530, RECQSIM, AT1G33820, RAC3, AT5G46200, AT4G11910, AT4G03113, NYE1, AT5G51570, NF-YC4, MUB4, AT4G37022, MGT2, AT1G30300, AT3G24840, AT1G34360,
AT5G52660, AT5G12043, THI2.1, AT3G62000, AT2G32785, OMT1, AT5G03660, AT5G61680, AT3G28216, AT2G40116, AT2G23450, AT5G16210

Family: MYB
Product: myb domain protein 65
GEO sample: GSM1925466
